Set: b800-850 antenna complex
Species: Homo sapiens
Database: Harmonizome dataset COMPARTMENTS Text-mining Protein Localization Evidence Scores
Description: Protein-pigment complex that absorbs light at 800 and 850 nm; is peripherally associated to the bacterial reaction center; transfers excitation energy to the B875 antenna complex. (Gene Ontology, GO_0030082)
Set type: cellular component
Association: protein-cellular component associations from automated text-mining of biomedical literature
Measurement: association by text-mining

Genes (35):
- PLOD1 (procollagen-lysine,2-oxoglutarate 5-dioxygenase 1)
- CYP26A1 (cytochrome P450 family 26 subfamily A member 1)
- SPX (spexin hormone)
- BFSP2 (beaded filament structural protein 2)
- ARPP21 (cAMP regulated phosphoprotein 21)
- LHPP (phospholysine phosphohistidine inorganic pyrophosphate phosphatase)
- NPDC1 (neural proliferation, differentiation and control 1)
- NME1-NME2 (NME1-NME2 readthrough)
- PGAP3 (post-GPI attachment to proteins phospholipase 3)
- CPA2 (carboxypeptidase A2)
- ALLC (allantoicase)
- TRIM10 (tripartite motif containing 10)
- CPA1 (carboxypeptidase A1)
- NME2 (NME/NM23 nucleoside diphosphate kinase 2)
- AIP (AHR interacting HSP90 co-chaperone)
- TRIM26 (tripartite motif containing 26)
- RBBP9 (RB binding protein 9, serine hydrolase)
- TRIM15 (tripartite motif containing 15)
- DCD (dermcidin)
- CLPS (colipase)
- RNH1 (ribonuclease/angiogenin inhibitor 1)
- GZMM (granzyme M)
- RAF1 (Raf-1 proto-oncogene, serine/threonine kinase)
- CARS1 (cysteinyl-tRNA synthetase 1)
- FBXO17 (F-box protein 17)
- SARS1 (seryl-tRNA synthetase 1)
- TXN (thioredoxin)
- SRI (sorcin)
- MGAM (maltase-glucoamylase)
- UQCRFS1 (ubiquinol-cytochrome c reductase, Rieske iron-sulfur polypeptide 1)
- PORCN (porcupine O-acyltransferase)
- CLEC3A (C-type lectin domain family 3 member A)
- CLEC2B (C-type lectin domain family 2 member B)
- CLEC10A (C-type lectin domain containing 10A)
- OVGP1 (oviductal glycoprotein 1)
